SEMA6A
Homo sapiens, miEAA, miRTarBase mature

microRNAs (23):
- hsa-miR-103a-3p
- hsa-miR-107
- hsa-miR-129-5p
- hsa-miR-1301-3p
- hsa-miR-147a
- hsa-miR-2114-5p
- hsa-miR-27a-3p
- hsa-miR-27b-3p
- hsa-miR-30a-5p
- hsa-miR-30b-5p
- hsa-miR-30c-5p
- hsa-miR-30d-5p
- hsa-miR-30e-5p
- hsa-miR-3680-3p
- hsa-miR-4289
- hsa-miR-450b-5p
- hsa-miR-5047
- hsa-miR-507
- hsa-miR-557
- hsa-miR-6507-3p
- hsa-miR-6516-5p
- hsa-miR-6818-5p
- hsa-miR-7156-3p
